# TFCP2 (transcription factor CP2)

Organism: Homo sapiens
Source: ChEA3 tissue library, breast
Content: genes co-expressed with the factor in samples of this tissue

Co-expressed genes (300):
ZNF649 BTN3A1 CAV2 SLC8B1 GNL3 EEPD1 USP47 MRPL49P1 DSG4 AL031664.1 RP11-550A9.1 NARS1 RP11-346E8.1 HMBOX1 AHCYP3 GRAMD4P5 AC110299.5 CST9LP1 RP4-635A23.4 GJA6P AC092651.1 RP11-32B5.5 RP11-136I14.3 UBE2Q2P16 RBM22P13
RPL21P116 RP11-319C21.1 RP11-241K18.2 TWF2 IGHV1-14 CDY1 RP11-810O3.2 CTD-2017C7.3 CYP4F25P REC8 RP1-37E16.12 RP1-153P14.3 TFEB SNRPCP1 OSBPL3 ZNF33CP PNPLA6 AC098828.3 UBQLN4P2 GIMD1 GALNT2 RPL12P34 RP11-328C8.2 RP11-713H12.1 RP11-428L21.2
AC013470.6 RP6-43L17.1 TIPE1 NDUFAF1 GAPDHP75 GABRB2 GDAP1L1 SLFN5 UBE2Q2P1 ZNF518B RP11-144G6.13 KRTAP24-1 MPZL1 COX7A2P2 AC007238.1 TFAMP2 RP11-256K7.1 RPL34P34 LYN IL2RA WASHC2FP RP11-214J9.1 AC125232.1 CTD-2290C23.1 TSACC
KIZ OR4E1 ZNF540 PLEKHM3 ZNF652P1 TEX11 RPL21P13 CTD-2158P22.1 SHCBP1L RP11-771F20.1 RP11-192M23.1 SERPINE3 ABLIM1 SLC18B1 FSCN1P1 TEFM RSU1P2 HMGB1P20 TMBIM1 RNF217 CSRNP1 SHISAL2B VPS28 ZNF680P1 EOGT
AC004938.5 PPFIBP1 TLR3 PROX2 RP11-90O23.1 RPL31P28 RPL23AP19 RP11-144L1.8 FMNL2 MBD1 AC006499.2 VANGL2 GNAI1 SH3PXD2A ITPRIP SIRPA ZNF532 LINC00933 SGCE PABPC1P5 MAPKBP1 UCP3 MRGPRX1 TSSK3 SUMO2P20
ZCCHC2 RPS2P44 NEK9 CPO MAP4 IL11RA GAPDHP28 IFNGR1 RPL3P13 KDSR HGSNAT DPRXP1 RPL9P30 APP CLUHP11 TCF12 SH3GLB1 LIMA1 ATP2B4 NAB1 RP3-453I5.2 RPL7AP58 SEPTIN7P7 STAT6 KANK1
FCRL3 FAM135A RBFOX2 CALD1 MOB3B RP11-166B14.1 C1orf141 RP11-959F10.5 ENTPD4 KIRREL1 RTTN TLL1 FRRS1 ERAP2 TCP11L1 HSD17B12 ARL2BP ZNF781 SLC25A12 RCBTB1 DENND2B LAMB1 NAV1 KLF13 AMYP1
ATP10D ZNF655 CD109 CYTH1 TRAPPC11 RP11-242C24.2 GM2A IRF6 RPL7AP11 CTD-3018O17.6 BTN3A3 PKD2 VPS39 PDZD9 GRID1 DZIP1 LUZP1 RP11-115L11.1 ZNF728 RPL3P10 PLA2G7 THSD1 SLC16A1 ZNF717 SEPTIN10
TMX3 RPL7AP4 ICAM3 ZKSCAN5 HSP90AA2P IFNGR2 IDSP1 ZFP36L1 RP11-696L21.2 INTS7 ARHGEF3 HTRA1 DRC5 CDR2 EFNB1 KIAA1217 TRIM29 ZDHHC5 CHST3 C2CD2 RIN2 CAST MARK1 AC019129.1 TENT5C
GSTP1 RPL36AP51 TP63 GFOD3P PAM MTAP PKIG ZNF512 SNAI2 LDHB ERC1 RPL3P8 LPAR6 PHLDB2 RNF145 MYO1E MALT1 CTSZ N4BP1 RPL7AP30 BLCAP TRIM5 C1orf116 PON2 UBA3
ZNF658 USO1 GLYCTK RPL9P3 CTD-2542C24.2 RP11-346D6.4 CCDC160 ZNF266 EXT2 ELL2 FBXL6 LIMK2 SERPINB5 FAN1 HSPD1P2 SERPINB8 SGK1 KIAA0930 FNDC3B MCC SLMAP RPL9P18 B3GNT5 RFTN1P1 GSTA4
C4orf33 LAMP1 INTS11 RTKN COL4A6 SLC6A15 DUSP7 IGLL3P BMP1 KRT32 HOXA1 RP11-77K12.7 EVC NIPAL4 PRNP ARHGAP31 TMEM220 KLF5 DSC3 WLS GPNMB MFSD6 ITGB1 BNC1 JAG1
